Organism: Saccharomyces cerevisiae S288C
Source: Gene Ontology annotations
Aspect: biological process
Evidence codes: IBA biological aspect of ancestor; IEA electronic annotation; IGI genetic interaction; IMP mutant phenotype; NAS non-traceable author statement

Genes annotated directly (10):
- CHD1 (chromatin-remodeling ATPase CHD1): involved in, IMP PMID:10811623; IBA
- GCN5 (histone acetyltransferase GCN5): involved in, IGI with SUS1 (part of cellular response to stress) PMID:42047951; IMP (part of cellular response to stress) PMID:42047951
- GCR1 (transcription regulator GCR1): involved in, IMP PMID:2854200
- HIR1 (Hir1p): involved in, IEA
- IES6 (Ies6p): acts upstream of or within, IMP PMID:41720950
- ORC1 (origin recognition complex subunit 1): acts upstream of or within, IMP (part of DNA replication initiation) PMID:37020028
- POB3 (FACT complex subunit POB3): involved in, NAS PMID:12952948
- SPT16 (chromatin-remodeling protein SPT16): involved in, NAS PMID:12952948
- SPT6 (chromatin-remodeling histone chaperone SPT6): involved in, IMP PMID:21098123; IBA
- SUS1 (Sus1p): involved in, IGI with GCN5 (part of cellular response to stress) PMID:42047951; IMP (part of cellular response to stress) PMID:42047951

Complexes and other annotated entities (1):
- FACT complex: involved in, NAS PMID:12952948

Further genes annotated to more specific terms (56):
SFH1, NAP1, HRT1, STH1, CAC2, RSC9, HIR2, ASF1, SPN1, RXT2, RSC6, CTF4, SAP30, HIR3, HHO1, FPR3, RLF2, HHF2, RSC8, RSC4, RXT3, SIN3, RSC1, HTL1, HHF1,
EAF3, SDS3, MMS1, MMS22, ARP7, CTI6, FPR4, HPC2, RSC3, YTA7, GSP1, VPS75, RSC2, DOT1, HIF1, RSC58, RTT107, DEP1, NPL6, LDB7, RPD3, EAF7, UME1, RTT102, EAF5,
PHO23, KAP114, ARP9, RTT101, RSC30, RCO1

GO term: nucleosome organization
A process that is carried out at the cellular level which results in the assembly, arrangement of constituent parts, or disassembly of one or more nucleosomes.
Identifier: GO:0034728
Synonyms: nucleosome organisation
Parent terms: is a chromatin remodeling; is a protein-DNA complex organization
Child terms with annotated genes: nucleosome assembly (39); nucleosome disassembly (23)
